# Intestinal immune network for IgA production

Organism: Danio rerio
Source: FishEnrichr library KEGG 2019
Set type: genes taking part in a curated pathway

Genes (33):
mhc2a, si:busm1-266f07.1, tnfsf13, map3k14a, aicda, mhc2dgb, tnfrsf13b, il6, ccr9a, cd40lg, mhc2dcb, ccr9b, pigr, ighv4-5, cxcl12a, tnfsf13b, mhc2daa, il4, cxcr4a, il15, mhc2dab, tgfb1a, ccl27b, mhc2dga, cxcr4b,
tgfb1b, il10, cd40, itga4, ccl25a, cxcl12b, ccl25b, si:busm1-194e12.8
